germ cell nucleus
Homo sapiens, Harmonizome dataset COMPARTMENTS Text-mining Protein Localization Evidence Scores

The nucleus of a germ cell, a reproductive cell in multicellular organisms. (Gene Ontology, GO_0043073)

Set type: cellular component
Association: protein-cellular component associations from automated text-mining of biomedical literature
Measurement: association by text-mining

Genes (277):
CBARP, CDK1, CCNB1, CCNB2, GDF9, BMP15, NPM2, WEE2, H1-8, GNRH1, CDC25B, PDE3A, PLA2G6, TNFAIP6, AREG, HSD17B6, PADI6, ZAR1, INS, COIL, IGF1, CYP51A1, EREG, GPR149, NLRP5,
SLC30A9, IFI30, AURKA, ATIC, OOSP1, YBX2, HAS2, FGD3, MAPK1IP1L, TUBA1A, FIGLA, HSD3B1, RPS6, CPEB1, PLK2, NLRP9, SLC39A12, POU5F1, POU5F1B, PLK1, SLC30A6, ZP2, EIF4ENIF1, LHCGR, H3-7,
H3-3B, H3-3A, CDC25C, CCNJ, FANK1, GPR3, GBX1, WEE1, FSHR, SRSF2, HSD3B7, H4C9, H4C15, H4C14, H4C3, H4C2, H4C1, H4C6, H4C5, H4C4, H4C12, H4C11, H4C8, H4C16, H4C13,
PDE4A, RBMXL2, BNC1, CALM3, FBLL1, PGF, CALM1, CALM2, DNMT3L, CBS, CCRL2, SCAMP4, ELL3, ALB, SLC39A10, PIK3CG, FRRS1L, NUMA1, PRKAB1, HRAS, HASPIN, NPBWR2, TRIB2, HOXC9, TLE6,
GJA1, PKMYT1, DND1, SNRPC, SLC39A9, MED18, CDK7, NANOG, ZP4, MAPK3, PLCB1, ZHX2, NANOS3, DMRTA1, FST, RHCG, TBP, SLC39A13, CYP19A1, MAPK15, SMC1B, PAQR8, KIF11, PAPOLB, PRPS1L1,
AURKB, AVEN, SNRNP27, STAG3, PGRMC1, SLC7A6, PTGS2, PTDSS2, TAF6, PHF20, CCNO, CSN1S1, SLC6A9, KSR1, SLC30A7, UBC, INCENP, GFPT1, IGF2R, OPRD1, NEUROG3, AKT1, PTGER2, SPAG16, NANOS1,
NOBOX, CNTLN, MAPK14, DNMT1, BCL2L10, HDAC1, NPPC, PTGER3, RPS27A, ZP1, PLA2G4C, DPPA4, DYNLT3, MNAT1, FZR1, PSMB6, MBP, FGF1, DAZL, RBKS, PPP2R1A, ADCY2, CDK2, UBB, SUCLG1,
SPATA16, SNRPN, PDE4D, ADCY3, CSNK2B, DNMT3B, BUB3, PAQR7, SELPLG, SLC39A7, PFKL, ADCY9, HOXC6, RPS6KA2, CAMKK2, CMKLR2, HOXA4, PLAT, TRPC7, TRIM37, NPM1, FBXO5, GAS6, LIN28B, BMP10,
PDE4DIP, NCAPD2, PTPA, SMC3, NUCLEOLIN, DNMT3A, CLTA, NPM3, MKNK2, PKN2, IRX2-DT, DUSP6, BIRC5, TOP1, KITLG, MGAM, STAU2, ESR1, DUSP3, IKZF3, SLC4A8, BUB1B, CSNK2A1, H2AB1, CAMK2G,
LINS1, H2AB2, BMAL1, TDRD7, NCAPD3, ADCY8, PRL, DPPA2, BTC, LDHC, DNTT, PDE9A, GJB1, SLC30A2, PRPS1, RHOBTB2, SERPINB6, WHAMM, MAD2L1P1, RET, MAPK1, RBMY1A1, SPIN1, RCC1, SLBP,
ADCY6, SLC39A14, SMS, LMNA, PGR, INHBB, CXXC1, SLC39A8, NLRP2, AMHR2, NDC80, SMARCA5, HES4, CHORDC1, CDX2, G6PD, TRIB1, IFNGR2, JMY, ACR, CMKLR1, PDCD6IP, LIG1, UNG, LIG3,
TFPI, LIG4
